Organism: Schizosaccharomyces pombe
Source: PomBase single-locus phenotype annotations

Genes whose perturbation gives this phenotype (16):
- ark1 (aurora kinase): ark1-T8 (unknown, Not assayed or wild type, microscopy) PMID:25356547; ark1-T11 (unknown, Not assayed or wild type, microscopy) PMID:25356547
- cdc7 (serine/threonine protein kinase SIN pathway Cdc7): cdc7-24 (unknown, Not assayed or wild type, microscopy) PMID:14602073; cdc7-24 (unknown, Not assayed or wild type, microscopy) PMID:20805322
- cdc12 (cytokinetic formin Cdc12): cdc12-112 (amino_acid_mutation, Not assayed or wild type, microscopy) PMID:14602073
- vps32 (ESCRT-III subunit protein Vps32): vps32delta (deletion, microscopy) PMID:25356547
- byr4 (two-component GAP Byr4): byr4+ (wild_type, Overexpression, microscopy) PMID:8682866
- sid4 (SIN component scaffold protein Sid4): sid4-SA1 (amino_acid_mutation, Not assayed or wild type, microscopy) PMID:9649519; sid4-SA1 (amino_acid_mutation, Not assayed or wild type, microscopy) PMID:20805322
- sst4 (ESCRT 0 complex subunit sst4): sst4delta (deletion, microscopy) PMID:25356547
- bgs1 (primary septum and spore wall linear 1,3-beta-glucan synthase catalytic subunit Bgs1): bgs1delta (deletion, microscopy) PMID:10545452
- cdc4 (myosin II light chain cdc4): cdc4-377 (unknown, Not assayed or wild type, microscopy) PMID:8834798
- cdc11 (SIN component scaffold protein cdc11): cdc11-123 (amino_acid_mutation, Not assayed or wild type, microscopy) PMID:20805322
- sid1 (PAK-like GC kinase Sid1): sid1-126 (unknown, Not assayed or wild type, microscopy) PMID:9649519; sid1-239 (amino_acid_mutation, Not assayed or wild type, microscopy) PMID:9649519; sid1-SC2 (unknown, Not assayed or wild type, microscopy) PMID:9649519; 1 more
- vps28 (ESCRT-I subunit protein VPS28): vps28delta (deletion, microscopy) PMID:25356547
- spg1 (GTPase Spg1): sid3-SC1 (unknown, Not assayed or wild type, microscopy) PMID:9649519; sid3-SB5 (unknown, Not assayed or wild type, microscopy) PMID:9649519; sid3-252 (unknown, Not assayed or wild type, microscopy) PMID:9649519; 7 more
- sid2 (serine/threonine protein kinase (NDR family) Sid2): sid2-SB12 (unknown, Not assayed or wild type, microscopy) PMID:9649519; sid2-250 (amino_acid_mutation, Not assayed or wild type, microscopy) PMID:9649519; sid2-250 (amino_acid_mutation, Not assayed or wild type, microscopy) PMID:20805322
- vps25 (ESCRT-II subunit protein VPS25): vps25delta (deletion, microscopy) PMID:25356547
- plo1 (Polo kinase Plo1): plo1-1 (amino_acid_mutation, Not assayed or wild type, microscopy) PMID:11250892; plo1-ts35 (unknown, Not assayed or wild type, microscopy) PMID:25356547; plo1-DHK625AAA (amino_acid_mutation, Overexpression, microscopy) PMID:12615979; 2 more

Phenotype: abolished septum assembly
A septation phenotype observed in the vegetative growth phase of the life cycle in which a cell fails to form a septum.
Identifier: FYPO:0000272
Synonyms: abolished division septum assembly; abolished septum formation; septum assembly abolished; septum assembly abolished during vegetative growth
Parent terms: is a abnormal septum assembly; is a abolished cytokinesis
